Organism: Homo sapiens
Source: Enrichr library Rare Diseases GeneRIF ARCHS4 Predictions
Set type: genes associated with a disease
Resource: https://www.ncbi.nlm.nih.gov/gene/about-generif

Genes (200):
EMB, TAOK2, S100A9, CA1, DEFA1, DEFA4, IFIT1B, KCNAB2, USF2, CAMKK2, SMG5, ARHGEF2, GFI1, PLBD1, B4GALT5, IL17RA, CFP, VASP, CEACAM3, CLASRP, ADGRG3, PRAM1, MPO, UPF1, S100A8,
ALOX5, RNASE2, USP19, CALM3, ARF3, LTB4R, ZNF787, LRCH4, SH3BP1, PADI4, NOP9, TRPM2, TSPO2, KDM5C, TYK2, REXO1, TRAPPC14, KLF13, KLF16, ANAPC2, PARVG, CYBA, EHBP1L1, HBA1, UBTF,
TRAF7, HNRNPUL1, NRROS, APOBR, FES, NBEAL2, RAB44, MAPK14, PGD, CLEC11A, TACC3, AKT1, OAZ1, FBXL19, MMP8, INO80E, APH1A, CAMP, EPX, RAB35, SPN, PTK2B, PTPA, MOGS, ARHGAP30,
RNASE3, ANKRD13D, HBD, DNAJC5, DGKZ, FCN1, PRPF19, ULK1, CEACAM8, NADK, CENPB, FOLR3, DENND4B, HNRNPL, CYP4F3, TFDP1, AZU1, FBRS, DEFA3, MAN2A2, CORO7, ARRB2, DCAF15, MAN2B1, EPB42,
ATXN7L3, GMIP, S100A12, PGLYRP1, AXIN1, TRABD, NELFB, PPP6R1, MRTFA, HK3, C19orf38, DEFA1B, PKN1, ATP2A3, NTNG2, CTDSP1, ITGAM, HBM, HBB, MACROH2A1, NCF4, U2AF2, H2AX, NUP210, RPS6KA1,
DNM2, SBF1, ARHGAP4, P2RY2, GRB2, RETN, CSK, GRINA, H1-10, MSRB1, STXBP2, ELF4, CCND3, EFHD2, RNF166, HIRA, ZNF865, GRK6, WAS, GCA, RNF40, MTA2, STRN4, PRG3, SUN2,
GNB2, OGFR, RFLNB, ABCA7, GRAMD4, TATDN2, RNF187, SRGN, AP5B1, CCDC88B, LRP3, STK11, ARAP1, ELANE, GNAI2, PIGQ, E2F1, CORO1A, RELT, DOK3, LTF, RBM38, CLEC4D, TKT, FUT4,
PTPN6, BPI, MS4A3, SPI1, NCKAP1L, MAZ, CEBPE, UNC13D, PPP1R9B, GRK2, HBA2, MYO9B, SIGLEC5, TRIM10, AC018755.18, IMPDH1, CCAR2, XAB2, ITPK1, CEBPA, SLC75A1, PRKCD, STUB1, FMNL1, SART1

Gene list: Neutrophil-specific granule deficiency
